AMOXAPINE
Homo sapiens, Harmonizome dataset DGIdb Drug Targets 2026

A dibenzooxazepine compound having a chloro substituent at the 2-position and a piperazin-1-yl group at the 11-position. (Chemical Entities of Biological Interest Ontology, CHEBI_2675)

Link: https://dgidb.org/results?searchType=drug&searchTerms=AMOXAPINE
Set type: drug
Association: protein-drug associations by data aggregation and curation
Measurement: association by data aggregation

Genes (13):
SLC6A2, SLC6A4, DRD5, HTR6, THPO, DRD4, DRD1, DRD3, CYP2D6, DRD2, KCNH2, TP53, VDR
